Set: 16813654-SuppFile2
Species: Homo sapiens
Database: Harmonizome dataset GeneSigDB Published Gene Signatures
Study: PMID:16813654
Link: http://genesigdb.org/genesigdb/signaturedetail.jsp?signatureId=16813654-SuppFile2
Set type: PubMedID
Association: gene-PubMedID associations by PubMedID of publication reporting gene signature
Measurement: association by data aggregation

Genes (242):
AAGAB, ABHD14A, ABHD2, ACP5, ADAP2, ADGRL2, AHCYL1, AK1, ALDOA, AMY1C, ANKRD6, ANXA2P2, ANXA3, ANXA8, AP2B1, ARAF, ARF4, ARHGAP12, ARHGAP19, ARPC5L, ASB1, ATP6V0B, BABAM1, BLOC1S1, C14orf93,
C1orf115, C1QA, C1QB, C5AR1, CA12, CD163, CDC14B, CDC20, CDC50B, CDKN1C, CELF1, CFB, COL4A1, COL4A2, COPE, CTSB, DCAF15, DHFR, DNASE2, DSC3, DST, DTL, EEIG1, EIF3L, EIF4G1,
ELF5, EXPH5, FAM13A, FCER1G, FCGR1A, FICD, FLNB, FOXC1, FRZB, FYN, GALNT3, GATA6, GDPD5, GOLGA1, GOLGA8A, GOLGA8B, GPM6B, GPX1P1, GRAMD2B, GRB2, GRINA, GTF2I, HLA-B, HLA-C, HLA-G,
HMBS, HMOX1, HOXA5, HPN, HSPA13, HSPA4, HSPA9, IFI30, IGFBP5, IL17RC, IP6K1, IRF7, ITPK1, JMJD1C, JUP, KANK1, KIT, KLHDC10, KRT14, KRT6B, LAPTM5, LARP6, LCMT2, LGALS9, LSM4,
MACROH2A1, MAPKAPK2, MAU2, MEF2D, MGAT2, MICB, MID1, MIR1226, MKI67, MMP11, MRPL34, MX2, MYDGF, NAP1L1, NDC1, NDRG2, NDUFAF3, NFASC, NINJ1, NIPSNAP3B, NLK, NUSAP1, OLR1, ORMDL2, PAK2,
PCLAF, PCMTD2, PCYT1A, PDGFA, PDHB, PDIA3, PDZD8, PDZRN3, PER3, PGAP6, PHF3, PKM, PLAAT4, PLAGL1, PLAUR, PNMA8A, PPP2CA, PRC1, PRDX1, PRKCD, PRKD3, PROM1, PSMA5, PSMB9, PTBP3,
PTCH1, QTMAN, RAB31, RAB8A, RBM48, RBMS1, REEP5, RHOC, RPL18, RPL22, RPL37, RPL4, RPL5, RPL7, RPLP2, RPS10P2, RPS17, RPS17P5, RPS25, RPS27A, RPS29, RPS9, RRM2, S100A2, SAR1B,
SASH3, SATB1, SCML2, SERPINA1, SFRP1, SH3GLB1, SHC3, SHMT2, SHROOM2, SIAH2, SIGLEC1, SIVA1, SLC16A3, SLC29A1, SMC4, SNORD38A, SNORD58A, SNX1, SNX16, SOBP, SOCS5, SOX9, SPCS1, SPRY2, SPTAN1,
SQOR, STC1, STXBP2, SULF1, SUMO3, SYNM, TANK, TAT, TCAF1, TCF7L2, TCTA, TGFB1, TGFBI, THBS1, TIMP1, TMEM168, TMEM208, TMEM255A, TMX4, TNN, TOPORS, TP63, TRIM2, TRIM29, TRPV2,
TUSC2, TWF2, TYMP, UBE2D2, UBE2E3, UBE2K, UQCRC1, USP48, WASF3, WDR1, YIPF1, ZFP36L2, ZFTA, ZNF14, ZNF180, ZNF750, ZSCAN26
